# Hemothorax

Organism: Homo sapiens
Source: Human Phenotype Ontology gene annotations

The presence of blood in the pleural space.

Genes with this phenotype in their diseases (6):
- ENG (endoglin): telangiectasia, hereditary hemorrhagic, type 1 (OMIM:187300)
- SERPINF2 (serpin family F member 2): Congenital alpha2-antiplasmin deficiency (ORPHA:79, frequent); alpha-2-plasmin inhibitor deficiency (OMIM:262850)
- EIF2AK4 (eukaryotic translation initiation factor 2 alpha kinase 4): Pulmonary capillary hemangiomatosis (ORPHA:199241, frequent)
- EXT1 (exostosin glycosyltransferase 1): Multiple osteochondromas (ORPHA:321, very rare)
- COL3A1 (collagen type III alpha 1 chain): autosomal dominant Ehlers-Danlos syndrome, vascular type (OMIM:130050, 3/4)
- EXT2 (exostosin glycosyltransferase 2): Multiple osteochondromas (ORPHA:321, very rare)

Identifier: HP:0012151
Parent terms: is a Abnormal pleura morphology
